PRKAA2 (protein kinase AMP-activated catalytic subunit alpha 2)
Homo sapiens, KEA3, Cheng.KSIN library

Content: kinase-substrate interactions compiled by Cheng and colleagues

Substrates (34):
ACACA, ARID3A, ASAP3, BAIAP2, CAMKK1, CDC27, COPS6, CSDE1, EEF1D, EIF4A3, FOXO3, HAS2, HCLS1, HDAC5, IKBKB, LUZP1, MAPK8, MDM2, MYRF, NFATC4, NOL7, PAK2, PLD1, PPP1R12C, PPP1R13L,
PRKACA, PSMA6, RPS6KA2, SNUPN, TBX20, TRIM24, UHMK1, ZMYM3, ZYX
